giant fibers
Drosophila melanogaster, FlyBase phenotype annotations (phenotypic class, or the anatomical structure affected)

Genes whose perturbation gives this phenotype (2):
- DCTN1-p150 (Dynactin 1, p150 subunit): DCTN1-p150<Gl-1> PMID:10531442
- shakB (shaking B): shakB<2> PMID:10531442; shakB<2> PMID:9987990; shakB<2> PMID:11060245
